# Chronic tubulointerstitial nephritis

Organism: Homo sapiens
Source: Human Phenotype Ontology gene annotations

Chronic inflammation of the kidney affecting the interstitium of the kidneys surrounding the tubules.

Genes with this phenotype in their diseases (2):
- INVS (inversin): nephronophthisis 2 (OMIM:602088)
- WDR19 (WD repeat domain 19): asphyxiating thoracic dystrophy 5 (OMIM:614376, 1/1)

Identifier: HP:0004743
Parent terms: is a Tubulointerstitial nephritis
